# MSapaa

Organism: Caenorhabditis elegans
Source: Alliance of Genome Resources curated wild-type expression

embryonic cell

Genes expressed here (5):
- med-1 (GATA-type domain-containing protein): (Nematoda Life Stage, in situ reporter) PMID:11463373
- egl-18 (Putative transcription factor egl-18): (Nematoda Life Stage, in situ reporter) PMID:11532911
- hlh-2 (Helix-loop-helix protein hlh-2): (Nematoda Life Stage, immunohistochemistry) PMID:9187144
- elt-6 (Transcription factor elt-6): (Nematoda Life Stage, in situ reporter) PMID:11532911
- lag-2 (Protein lag-2): (Nematoda Life Stage, in situ reporter) PMID:9012530

Identifier: WBbt:0006236
Parent terms: is a embryonic cell
